Disease: spondylometaphyseal dysplasia with cone-rod dystrophy
Species: Rattus norvegicus
Database: Alliance of Genome Resources disease annotations
Description: A spondylometaphyseal dysplasia characterized by postnatal growth deficiency, profound short stature, rhizomelia with bowing of the lower extremities, platyspondyly with anterior vertebral protrusions, progressive metaphyseal irregularity and cupping with shortened tubular bones, and early-onset progressive visual impairment associated with a pigmentary maculopathy and electroretinographic evidence of cone-rod dysfunction that has material basis in homozygous or compound heterozygous mutation in the PCYT1A gene on chromosome 3q29.
Identifier: DOID:0112300
Synonyms: SMD-CRD; SMDCRD; spondylometaphyseal dysplasia-cone-rod dystrophy syndrome
Parent terms: is a autosomal recessive disease; is a spondylometaphyseal dysplasia; is a retinitis pigmentosa
Evidence codes: IEA electronic annotation

Associated genes (1):
- Pcyt1a (phosphate cytidylyltransferase 1A, choline): implicated via orthology, IEA based on PCYT1A (Hsa)
